frontotemporal dementia 1
Mus musculus, Alliance of Genome Resources disease annotations

A frontotemporal dementia that has material basis in heterozygous mutation in the MAPT gene, which encodes microtubule-associated protein tau, on chromosome 17q21.

Identifier: DOID:0051060
Synonyms: FTD1
Parent terms: is a frontotemporal dementia
Evidence codes: IEA electronic annotation

Associated genes (2):
- Psen1 (presenilin 1): implicated via orthology, IEA based on PSEN1 (Hsa)
- Mapt (microtubule-associated protein tau): implicated via orthology, IEA based on MAPT (Hsa)
